Response to Interleukin-4 (GO:0070670)
Homo sapiens, Enrichr library GO Biological Process 2026

Set type: genes annotated to a Gene Ontology biological process
Resource: http://www.geneontology.org/

Genes (14):
CITED1, DCSTAMP, GATA3, IL20RA, IL20RB, IL22RA1, IL24, JAK3, LEF1, RUFY4, SHPK, TCF7, XBP1, XCL1
